Organism: Drosophila melanogaster
Source: FlyEnrichr library GO Biological Process 2018
Set type: genes annotated to a Gene Ontology biological process

Genes (14):
- Arp2 (Actin-related protein 2)
- Arp3 (Actin-related protein 3)
- Arpc1 (Actin-related protein 2/3 complex, subunit 1)
- Arpc2 (Actin-related protein 2/3 complex, subunit 2)
- Arpc3A (Actin-related protein 2/3 complex, subunit 3A)
- Arpc3B (Actin-related protein 2/3 complex, subunit 3B)
- Arpc4 (Actin-related protein 2/3 complex, subunit 4)
- Arpc5 (Actin-related protein 2/3 complex, subunit 5)
- capu (cappuccino)
- dia (diaphanous)
- SCAR (SCAR)
- spir (spire)
- wash (washout)
- WASp (WASp)

Gene list: actin nucleation (GO:0045010)
